Organism: Sus scrofa
Source: Gene Ontology annotations
Aspect: biological process
Evidence codes: IBA biological aspect of ancestor; IEA electronic annotation; ISS sequence or structural similarity

Genes annotated directly (2):
- RACK1 (receptor for activated C kinase 1): involved in, ISS; IBA; IEA
- ZNF598 (zinc finger protein 598, E3 ubiquitin ligase): involved in, IEA; IBA

Genes annotated directly: involved in, IEA (16):
ABCE1 ANKZF1 ASCC2 ASCC3 DDRGK1 ELAC1 GCN1 GIGYF2 KLHDC10 PTRH1 RNF14 TRIP4 TRNT1 UFL1 UFSP2 USP10

Genes annotated directly: involved in, IBA; IEA (6):
- HBS1L (HBS1 like translational GTPase)
- LTN1 (listerin E3 ubiquitin protein ligase 1)
- NEMF (nuclear export mediator factor)
- PELO
- RNF25 (ring finger protein 25)
- SAYSD1 (SAYSVFN motif domain containing 1)

Further genes annotated to more specific terms (3):
- MRPL58 (mitochondrial ribosomal protein L58)
- MTRFR (mitochondrial translation release factor in rescue)
- MTRES1 (mitochondrial transcription rescue factor 1)

GO term: rescue of stalled cytosolic ribosome
A process of cytosolic translational elongation that takes place when a cytosolic ribosome has stalled during translation, and results in freeing the ribosome from the stalled translation complex.
Identifier: GO:0072344
Parent terms: is a cytoplasmic translational elongation; is a ribosome disassembly
Child terms with annotated genes: CAT tailing (1); protein-RNA covalent cross-linking repair (3); rescue of stalled mitochondrial ribosome (3)
